# 2-methylbutyryl-CoA dehydrogenase deficiency ORPHA:79157

Organism: Homo sapiens
Source: Enrichr library Orphanet Augmented 2021
Set type: genes associated with a disease
Resource: http://www.orphadata.org/

Genes (101):
- A1CF (APOBEC1 complementation factor)
- ABCA5 (ATP binding cassette subfamily A member 5)
- ABCC9 (ATP binding cassette subfamily C member 9)
- ABCG5 (ATP binding cassette subfamily G member 5)
- ACACB (acetyl-CoA carboxylase beta)
- ACADSB (acyl-CoA dehydrogenase short/branched chain)
- ACAT1 (acetyl-CoA acetyltransferase 1)
- ACSM2A (acyl-CoA synthetase medium chain family member 2A)
- ACSM2B (acyl-CoA synthetase medium chain family member 2B)
- ADAMTSL3 (ADAMTS like 3)
- ADH4 (alcohol dehydrogenase 4 (class II), pi polypeptide)
- AGXT (alanine--glyoxylate aminotransferase)
- ALDH1L1 (aldehyde dehydrogenase 1 family member L1)
- ALDH6A1 (aldehyde dehydrogenase 6 family member A1)
- ANGPTL3 (angiopoietin like 3)
- ASPA (aspartoacylase)
- ATE1 (arginyltransferase 1)
- BCO2 (beta-carotene oxygenase 2)
- BHMT (betaine--homocysteine S-methyltransferase)
- BKGD (beta-keto-L-gulonate decarboxylase)
- CBR4 (carbonyl reductase 4)
- CCDC125 (coiled-coil domain containing 125)
- CFAP69 (cilia and flagella associated protein 69)
- CLN5 (CLN5 lysosomal BMP synthase)
- CPEB3 (cytoplasmic polyadenylation element binding protein 3)
- CPN2 (carboxypeptidase N subunit 2)
- CYP2C9 (cytochrome P450 family 2 subfamily C member 9)
- CYP2E1 (cytochrome P450 family 2 subfamily E member 1)
- CYP3A4 (cytochrome P450 family 3 subfamily A member 4)
- CYP3A5 (cytochrome P450 family 3 subfamily A member 5)
- CYP3A7 (cytochrome P450 family 3 subfamily A member 7)
- CYP4A11 (cytochrome P450 family 4 subfamily A member 11)
- CYP4A22 (cytochrome P450 family 4 subfamily A member 22)
- CYP4V2 (cytochrome P450 family 4 subfamily V member 2)
- DBT (dihydrolipoamide branched chain transacylase E2)
- DDI2 (DDI proteasomal shuttling factor 2)
- DMAC2L (distal membrane arm assembly component 2 like)
- DMGDH (dimethylglycine dehydrogenase)
- ENTPD5 (ectonucleoside triphosphate diphosphohydrolase 5)
- ETFDH (electron transfer flavoprotein dehydrogenase)
- F11 (coagulation factor XI)
- FAM47E (family with sequence similarity 47 member E)
- FBXO25 (F-box protein 25)
- FGGY (FGGY carbohydrate kinase domain containing)
- FMO5 (flavin containing dimethylaniline monoxygenase 5)
- FRK (fyn related Src family tyrosine kinase)
- FYB2 (FYN binding protein 2)
- G6PC1 (glucose-6-phosphatase catalytic subunit 1)
- GPLD1 (glycosylphosphatidylinositol specific phospholipase D1)
- HIBCH (3-hydroxyisobutyryl-CoA hydrolase)
- HLF (HLF transcription factor, PAR bZIP family member)
- HOGA1 (4-hydroxy-2-oxoglutarate aldolase 1)
- HPR (haptoglobin-related protein)
- HYKK (hydroxylysine kinase)
- IYD (iodotyrosine deiodinase)
- KANSL1L (KAT8 regulatory NSL complex subunit 1 like)
- KNG1 (kininogen 1)
- KPNA5 (karyopherin subunit alpha 5)
- LECT2 (leukocyte cell derived chemotaxin 2)
- LONP2 (lon peptidase 2, peroxisomal)
- MIA3 (MIA SH3 domain ER export factor 3)
- MIGA1 (mitoguardin 1)
- MIPOL1 (mirror-image polydactyly 1)
- MKLN1 (muskelin 1)
- MPV17L (MPV17 mitochondrial inner membrane protein like)
- NDUFS1 (NADH:ubiquinone oxidoreductase core subunit S1)
- NHLRC2 (NHL repeat containing 2)
- NUBPL (NUBP iron-sulfur cluster assembly factor, mitochondrial)
- ORC4 (origin recognition complex subunit 4)
- PAH (phenylalanine hydroxylase)
- PAIP2B (poly(A) binding protein interacting protein 2B)
- PCCA (propionyl-CoA carboxylase subunit alpha)
- PEX1 (peroxisomal biogenesis factor 1)
- PLG (plasminogen)
- PPARA (peroxisome proliferator activated receptor alpha)
- PTGR2 (prostaglandin reductase 2)
- RALGAPA1 (Ral GTPase activating protein catalytic subunit alpha 1)
- RDH16 (retinol dehydrogenase 16)
- RGN (regucalcin)
- RNF103 (ring finger protein 103)
- RPAP2 (RNA polymerase II associated protein 2)
- SAR1B (secretion associated Ras related GTPase 1B)
- SERPINA10 (serpin family A member 10)
- SIRT5 (sirtuin 5)
- SLC22A10 (solute carrier family 22 member 10 (gene/pseudogene))
- SLC22A7 (solute carrier family 22 member 7)
- SLC25A16 (solute carrier family 25 member 16)
- SLC27A5 (solute carrier family 27 member 5)
- SMLR1 (small leucine rich protein 1)
- SPP2 (secreted phosphoprotein 2)
- TF (transferrin)
- TMEM106B (transmembrane protein 106B)
- TMEM182 (transmembrane protein 182)
- TMEM192 (transmembrane protein 192)
- UBR3 (ubiquitin protein ligase E3 component n-recognin 3)
- UGT2B10 (UDP glucuronosyltransferase family 2 member B10)
- UGT2B4 (UDP glucuronosyltransferase family 2 member B4)
- USF3 (upstream transcription factor family member 3)
- WWP1 (WW domain containing E3 ubiquitin protein ligase 1)
- ZNF280D (zinc finger protein 280D)
- ZYG11B (zyg-11 family member B, cell cycle regulator)
